Organism: Homo sapiens
Source: ChEA3 tissue library, fibroblast
Content: genes co-expressed with the factor in samples of this tissue

Co-expressed genes (300):
CYCSP29 RP5-905H7.7 KRT8P15 RP11-288C17.3 RP11-101E5.7 BECN2 RPS27P5 H2AZP6 ZNF833P RPS17P15 AKR1C5P RP11-707M1.1 NYX RP11-9E13.4 RPL17P17 PRELID3BP4 RP11-959F10.4 RP11-160A9.3 TSPAN16 SMUG1P1 AC114760.1 RP11-331F4.1 RP5-979D14.1 FTH1P26 RP11-142L1.3
AC005189.6 PRSS3P1 RP11-364P2.2 AC092642.1 AC078899.3 ZNF709 RP11-338L22.3 RP11-184J23.2 HMGN1P17 ATP6V0E1P2 CYCSP44 RPS12P20 PPP1CB PP2D1 RP11-316M21.9 HAUS4P1 NDUFS5P1 RP11-114M5.1 CARMIL1 RPS3AP41 RP11-553D4.2 RP11-400K9.2 AC002984.2 CYP26C1 RP11-486B10.4
RPL7AP71 AC007389.1 GNRH2 RP11-974F13.1 CTD-2138O14.1 ADSS1 RPL30P1 PCNPP5 AC007919.19 HOGA1 RPL10P15 PLA2G4A ZNF420 CTD-2248H3.1 CTB-49A3.1 RPS15AP1 RP11-45J1.1 AXDND1 ZNF267 HIGD1AP3 RPSAP62 RSL24D1P11 CTD-2046J7.1 KCTD9P1 RP11-753E22.3
NBPF22P ITGB7 FGF10 RP11-83M16.3 ZNF284 RCBTB2 LRRC37A7P RP1-209B5.2 ZDHHC20P1 RP11-1109M24.7 TXNP1 RPE RP11-83J16.1 LYSMD3 BSNDP2 DUSP28 STAM TMEM132D KLF7P1 RP11-146B14.1 CTAGE11P RPL36P4 RP11-554D15.2 FCF1P1 TAS2R18P
RP11-156F23.2 ARID2 CDC42P4 DPRXP1 RP11-609L23.2 ZNF555 STYX TMEM116 FGD4 RP11-510I6.3 AC074117.13 ZC3H12B EFCAB14P1 TECRP2 ECEL1P2 UQCRHP3 APIP ZNF761 RPL7P39 HELZ AC004076.9 HARBI1 SUMO2P15 MAD2L1BP GAPDHP27
RP11-46D6.5 AP000797.1 RP11-362A1.2 RP11-219I21.1 FTLP14 AC073052.1 CEP290 MRPS33P2 AC105402.2 RP5-966M1.4 SGPP2 OSTCP5 RP11-64K10.1 RP11-478B9.3 EYA3 GPHA2 PGAM4 DUOXA1 RP3-469D22.1 HNRNPA1P25 TEX29 MCCC1 SEPTIN10P1 MBIP ZFX
RP11-12A20.10 RPUSD4 RTCB SLC13A3 RPL5P6 NDUFA9P1 ELOA GRIN3A CUTC HNRNPA1P16 BNIP2 SUPT20H RP11-801G16.2 TMEM170A FASTKD1 IFIT6P AC006042.8 RP11-319C21.1 FBXO6 KPNA4 ZNF146 ZFHX4 NEIL2 ZNF597 RBMS1P1
RPL23AP70 UBA52P7 PRELID3B RPS10P2 USP34 CCDC150P1 SH2D1A RP11-61N20.3 SAP18P3 USE1 AC108059.2 TAF9B IAH1 MAST1 ZNF224 COX20P2 CD99P1 RNF13 SDHDP6 NUP210L ZNF451 ZNF286A RPL7AP28 SHC3 GLRXP1
ZNF880 UBE2Q2 SNRPEP7 IDE NBPF17P HMGB1P46 UBXN2B RPL18P10 EXOC2 UBE4A IRF5 WDR82P2 ZNF644 GNL2P1 ADAT2 AC097711.1 SDCBPP1 PCYOX1L MGA RP4-673D20.3 RPL7P36 TCEA1P4 RP11-428G5.7 RP11-730A19.5 THEM4
BOLA1 VAV3 HERC2P7 RP3-366N23.4 DST UBE2Q2P10 GIP DENND1B RPL7AP33 SUMO2P8 PPIAP24 RP5-1009N12.1 TTC41P POLR2B MIER1 CWF19L1 EEF1A1P34 EEF1B2P5 INSL3 PIK3R3 ZNF681 BNIP3P10 MOB1A CAPZA1 COLGALT1
C10orf143 RPL17P43 CDA RP11-536P16.2 CASP4 CSNK1A1 RP5-988G15.1 RP11-23J9.6 RP11-330C7.3 EMSY HSPE1P1 HMGB3P24 HMGN2P23 RPS15AP38 MMP21 CTD-2576D5.3 ATG12 RP11-293F5.8 ZNF675 LIPM ATG14 RPL7P25 MKRN3 MRPS22 TRPV3
CUL3 PPIAP11 DENND4C RP11-377K22.2 AC005229.5 SLC25A41 ZNF860 ESCO1 MOSPD1 RP5-1000K24.2 U47924.6 TBL1XR1 RP4-603I14.3 HSCB HMGN2P4 CTC-563A5.4 TOX4P1 CYCSP4 UNGP1 ZNF845 FGF7P1 NLRP10 RP3-476K8.4 CEP128 BTF3L4P3

Transcription factor: ZNF227 (zinc finger protein 227)
